# ZNF25 (zinc finger protein 25)

Organism: Homo sapiens
Source: ChEA3 tissue library, lung
Content: genes co-expressed with the factor in samples of this tissue

Co-expressed genes (300):
RAP1A, FLI1, ITM2B, SACM1L, N4BP2L1, CELF2, STOM, RNF38, RHOA, HLA-E, BTK, MBNL1, UBA7, LEPR, SMARCA2, PJA2, CALCOCO1, PCGF5, SERINC1, CGGBP1, SCP2, ARL8B, JAK2, FBXL3, CD36,
MAN1A1, SHOC2, LYSMD3, ABI1, CLEC12A, LMBRD1, SH3BGRL, NEK7, CARD8, SLC40A1, ASAH1, GSAP, WIPF1, PLCL1, YPEL2, LAPTM5, BTN3A1, PRKAR1A, ADPRH, ARHGEF6, B2M, MFSD1, CPQ, TBC1D15, FBXL5,
BNIP2, GLIPR2, PLEKHO2, ARL15, STX11, CREBL2, ARL6IP5, RCOR3, MTMR10, FBXO7, ARPC5, ARHGAP18, LEPROT, CASP1, CSGALNACT2, ZEB2, SH3GLB1, SNRK, EIF4E3, USP12, MOB1A, RNF146, GABPA, AZI2, ADD3,
TMEM167B, TXNIP, RAP1B, PNRC2, TM6SF1, TPP1, RAB8B, MOB3C, MTM1, PIK3CG, NCOA1, ELMO1, CTSO, VPS36, UBE2J1, TMEM9B, YPEL5, KAT2B, CDC42, SH2B3, MAPRE2, DAZAP2, FHL1, MIER1, DPYD,
PPM1M, RNF13, DUSP22, FERMT3, BTN3A3, MORC3, KLHDC1, RAB6A, TRPC6, DAB2, PROS1, GGTA1P, OSTF1, PARVG, MYCT1, VAMP4, IKZF5, ZBTB14, CMPK1, PAPSS1, STXBP3, PCNP, ENPP4, PPP2R5A, ARHGAP6,
DOCK2, P2RY14, CTSS, SLFN11, MTMR6, KLF11, ADA2, ELF1, EFCAB14, CCDC82, IRAK4, QKI, GNAQ, CASS4, SH3BP5, NPL, FGFR1OP2, SLAIN2, PLXDC2, SAMHD1, FCGR3A, MEF2A, MS4A7, HLA-DRA, RIOK3,
MAOB, GRK5, SELENOP, ATP6AP2, ANO6, DPEP2, GPR137B, HACD4, SLC9A9, CMKLR1, STX12, RBL2, CYYR1, SNX1, GIMAP8, TENT2, CD4, SH2D3C, CARD16, GUCY1A1, EPS15, ARHGEF3, NCKAP1L, APOL3, MDFIC,
RNF11, CMTM6, STAT5A, CRBN, AOC3, CAT, HECA, ATP6V1B2, JAZF1, MARCHF8, PRKCB, TACC1, LPL, UBL3, PHF11, FAXDC2, CLK1, FRMD4B, SPATA13, SNAP23, ADH1B, SNX3, CALM1, EVL, CD302,
CCDC69, TGFBR2, ITSN2, LIPA, CCNY, CD300LF, GMFG, SLC44A2, PRMT2, RASGRP2, LY86, ABTB1, ALDH2, PIK3R5, SEPTIN4, TLR5, USP4, DOCK11, ADIPOR1, OTUD1, VWA5A, GK, MSR1, HIPK3, CYBRD1,
TIPE2, FYB1, C11orf21, ARHGDIB, ARHGAP30, GPR34, ARLN, EOGT, TMEM140, HLA-DPA1, MCEMP1, PIP4K2A, MEF2C, CYBB, GLUL, BIN2, FIG4, ERG, MAP3K5, FGR, IQGAP2, HBP1, SPART, LMO2, MANBA,
TBXAS1, RP11-693N9.2, SESN1, CALCOCO2, MSRB3, PTPN6, GUCY1B1, CD84, GPD1L, HCLS1, TMEM50A, DCK, RGCC, SERPING1, C1orf198, CCR1, MTURN, GIMAP4, CTD-3214H19.16, BICRAL, GRB2, GIMAP6, TMEM273, MSN, ITGAL,
NPNT, ECM2, SNX10, NLRC4, TPST2, NMRK1, ADHFE1, SNN, IKZF1, C6orf62, ITGAM, CAVIN2, CREBRF, SAR1A, KCNA3, ST8SIA6, ABI3BP, LCP1, SERINC3, RFTN1, BCAP29, RASA3, EVI2A, EDNRB, TGFBR3
